SLC6A1 (Homo sapiens): relations recorded in curated interaction databases

SLC6A1 interacts with ARFGAP1 (BioGRID) [PMID 19020038]; ATP11C (BioGRID) [PMID 33961781]; ATP6V0D2 (BioGRID) [PMID 33961781]; DDX39A (BioGRID) [PMID 32393512]; DNAJC5 (IntAct/BioGRID) [PMID 29997244]; DRD2 (IntAct/BioGRID) [PMID 28298427]; ERN1 (BioGRID) [PMID 33961781]; FGA (BioGRID) [PMID 33961781]; FGB (BioGRID) [PMID 33961781]; FGG (BioGRID) [PMID 33961781]; HSF2BP (IntAct/BioGRID) [PMID 32296183]; HTR6 (IntAct/BioGRID) [PMID 28298427]; HTT (IntAct) [PMID 17500595]; HUNK (IntAct) [PMID 35914814]; NT5C3A (BioGRID) [PMID 33961781]; PLG (BioGRID) [PMID 33961781]; PPP2R5C (BioGRID) [PMID 33961781]; STX1A (BioGRID/HPRD) [PMID 9698305, 11017172, 11960023]; TM4SF4 (BioGRID) [PMID 26264872]; TMEM242 (BioGRID) [PMID 33961781]; TRIM29 (BioGRID) [PMID 33961781]; VTN (BioGRID) [PMID 33961781].